germ layer
Drosophila melanogaster, FlyEnrichr library Anatomy GeneRIF

Set type: genes linked to the term through PubMed papers that mention both

Genes (50):
abd-A Abd-B amx ave baz bcd BEAF-32 bin Brd brk bsk Btk cnk D dia dl Dll dpp ed Egfr eve fog foi gro Hand
hh kis lbe Mad Med mid N nej neur PDZ-GEF PGRP-LF Rap1 Ras85D rho RhoGEF2 scaf sna sog SoxN T48 Ubx vnd wg zen zld
